Disease: Alveolar rhabdomyosarcoma
Species: Homo sapiens
Database: Orphanet rare diseases and associated genes
Identifier: ORPHA:99756
Parent terms: is a Rhabdomyosarcoma

Associated genes (5):
- FOXO1 (forkhead box O1): part of a fusion gene
- NF1 (neurofibromin 1): disease-causing somatic mutation(s), PMID:34166060
- PAX3 (paired box 3): part of a fusion gene
- PAX7 (paired box 7): part of a fusion gene
- TP53 (tumor protein p53): disease-causing germline mutation(s), PMID:7706467
